Organism: Danio rerio
Source: Gene Ontology annotations
Aspect: biological process
Evidence codes: IGI genetic interaction; IMP mutant phenotype

Genes annotated directly (8):
- and1 (actinodin1): acts upstream of or within, IGI with ZFIN:ZDB-GENO-260504-3 PMID:41885168; IGI with ZFIN:ZDB-GENO-260504-5 PMID:41885168
- ext2 (exostosin glycosyltransferase 2): acts upstream of or within, IMP PMID:15603738
- extl3 (exostosin like glycosyltransferase 3): acts upstream of or within, IMP PMID:15603738
- fgf16 (fibroblast growth factor 16): acts upstream of or within, IMP PMID:16815307
- gdf5 (growth differentiation factor 5): acts upstream of or within, IMP PMID:34242444
- lama5 (laminin subunit alpha 5): acts upstream of or within, IMP PMID:17919534
- sec23a (Sec23 homolog A, coat complex II component): acts upstream of or within, IMP PMID:16980979
- tbx5a (T-box transcription factor 5a): acts upstream of or within, IMP PMID:22776023

Further genes annotated to more specific terms (20):
- hand2 (heart and neural crest derivatives expressed 2)
- sall1a (spalt-like transcription factor 1a)
- sp9 (sp9 transcription factor)
- med12 (mediator complex subunit 12)
- irx1a (iroquois homeobox 1a)
- sox9a (SRY-box transcription factor 9a)
- sp3a (sp3a transcription factor)
- fibinb (fin bud initiation factor b)
- apc (APC regulator of WNT signaling pathway)
- nipbla (NIPBL cohesin loading factor a)
- sp8b (sp8 transcription factor b)
- sp3b (Sp3b transcription factor)
- sp1 (sp1 transcription factor)
- cdh2 (cadherin 2, type 1, N-cadherin (neuronal))
- nipblb (NIPBL cohesin loading factor b)
- sp4 (sp4 transcription factor)
- pi4kaa (phosphatidylinositol 4-kinase, catalytic, alpha a)
- cul4a (cullin 4A)
- hoxc8a (homeobox C8a)
- crbn (cereblon)

GO term: pectoral fin morphogenesis
The process in which the anatomical structures of the pectoral fin are generated and organized. Pectoral fins are bilaterally paired fins mounted laterally and located behind the gill covers of fish. These fins are used for lateral mobility and propulsion.
Identifier: GO:0035138
Parent terms: is a fin morphogenesis; part of pectoral fin development
Child terms with annotated genes: embryonic pectoral fin morphogenesis (23)
